Organism: Drosophila melanogaster
Source: FlyBase phenotype annotations (phenotypic class, or the anatomical structure affected)

Genes whose perturbation gives this phenotype (1):
- insc (inscuteable): insc<3> PMID:9347916

Further genes annotated to more specific terms (1):
LanB1

Phenotype: mesothoracic ventral longitudinal muscle cell
Any muscle cell (FBbt:00005074) that is part of some mesothoracic ventral longitudinal muscle (FBbt:00058379).
Identifier: FBbt:00000548
Synonyms: T2 VL cell
Parent terms: is a ventral longitudinal muscle cell; is a mesothoracic longitudinal muscle cell; part of mesothoracic ventral longitudinal muscle
Child terms with annotated genes: muscle cell of mesothoracic ventral longitudinal muscle 1 (1)
